Relations of Homo sapiens KCNG1 in curated interaction databases, through Pathway Commons

KCNG1 interacts with CCDC107 (BioGRID) [PMID 33961781]; DCST1 (BioGRID) [PMID 33961781]; DDX39A (BioGRID) [PMID 32393512]; ENTREP1 (IntAct/BioGRID) [PMID 26186194, 28514442, 33961781]; HSP90AA1 (BioGRID) [PMID 22939624]; HSP90AB1 (IntAct) [PMID 22939624]; KCNA2 (BioGRID) [PMID 33961781]; KCNB1 (BioGRID/HPRD) [PMID 8980147]; KCNB2 (BioGRID) [PMID 33961781]; MARCHF4 (BioGRID) [PMID 33961781]; PYCR3 (BioGRID) [PMID 33961781]; RNF123 (BioGRID) [PMID 29676528]; SLC30A2 (BioGRID) [PMID 33961781]; TLR9 (BioGRID) [PMID 33961781]; TMED7 (BioGRID) [PMID 33961781]; TOP3B (BioGRID) [PMID 35748872]; UBB (BioGRID) [PMID 33961781]; ZDHHC12 (BioGRID) [PMID 33961781]; ZNRF4 (IntAct/BioGRID) [PMID 28514442, 33961781].